Relations of Homo sapiens ULK4 in MSigDB transcription factor motif sets, through Pathway Commons

ULK4 has its expression controlled by ELK1; GABPA; GABPB2.